Organism: Homo sapiens
Source: Harmonizome dataset GeneRIF Biological Term Annotations
Set type: biological term
Association: gene-biological term associations from literature-supported statements describing functions of genes
Measurement: association by literature curation

Genes (55):
MAPK14, RAB34, B2M, AKT1, RHOU, CASP3, CCN1, SELPLG, PTBP1, ACBD3, JAM3, CXADR, CLMP, MIR342, TP53, OCLN, MIR432, RAB5A, CTNNB1, PCBP2, HNRNPD, IFNG, ITGB6, SCARB2, IFIH1,
SQSTM1, DDIT3, PDX1, SREBF1, TLR4, IRGM, AKT2, RPS6KB1, DNAJC3, EIF4G1, EIF4G2, GBF1, MIR126, HSPA5, ICAM1, MAVS, DNM2, NFKB1, DAG1, MAPK3, ARF6, MAPK1, SSB, LRP6, MPDZ,
SPRED1, ITGAV, EIF4EBP1, CD55, ATF3

Set: coxsackievirus
